GO term: amyloid-beta complex
Species: Mus musculus
Database: Gene Ontology annotations
Description: Protein complex involved in modulation of signaling and synaptic function in the brain, predominantly in the cerebral cortex and hippocampus. Forms dimers and multimers of amyloid beta peptide 40 and peptide 42 (proteolytic cleavage products of amyloid beta A4 protein, also known as amyloid beta precursor protein). Mostly found in the extracellular space with a proportion occurring as membrane-bound species. Influences synaptic plasticity through various receptors, mediates dendritic spine loss leading to decreased synapse density, inhibits long-term potentiation (LTP) and enhances long-term depression (LTD). Soluble multimeric form is the main pathogenic species linked to Alzheimer's disease.
Identifier: GO:0106003
Synonyms: Abeta complex; amyloid beta complex; beta amyloid complex; beta-amyloid complex; betaA complex
Parent terms: is a protein-containing complex
Aspect: cellular component
Evidence codes: ISO sequence orthology

Genes annotated directly (1):
- App (amyloid beta precursor protein): part of, ISO
